Coxsackievirus A16 (strain Tainan/5079/98): curated Gene Ontology annotations
Source: UniProt-GOA
Evidence codes: ISS sequence or structural similarity

positive stranded viral RNA replication (biological process, GO:0039690)
- Q9QF31 (Genome polyprotein): involved in, ISS

symbiont-mediated activation of host autophagy (biological process, GO:0039520)
- Q9QF31: involved in, ISS

symbiont-mediated suppression of host mRNA export from nucleus (biological process, GO:0039522)
- Q9QF31: involved in, ISS

symbiont-mediated suppression of host translation initiation (biological process, GO:0039606)
- Q9QF31: involved in, ISS

ribonucleoside triphosphate phosphatase activity (molecular function, GO:0017111)
- Q9QF31: enables, ISS

host cell cytoplasm (cellular component, GO:0030430)
- Q9QF31: located in, ISS

host cell nucleus (cellular component, GO:0042025)
- Q9QF31: located in, ISS
